Schwalie et al.Nature.P2, Adipose tissue
Mus musculus, CellMarker 2.0

Papers: A stromal cell population that inhibits adipogenesis in mammalian fat depots. Nature 2018 (PMID 29925944)
Tissue: Adipose tissue
Condition: normal

Marker genes (200):
- Adam12: single-cell sequencing (PMID 29925944)
- Adamts12: single-cell sequencing (PMID 29925944)
- Alx4: single-cell sequencing (PMID 29925944)
- Angptl2: single-cell sequencing (PMID 29925944)
- Angptl4: single-cell sequencing (PMID 29925944)
- Anxa5: single-cell sequencing (PMID 29925944)
- Aoc3 (amine oxidase, copper containing 3): single-cell sequencing (PMID 29925944)
- Arhgap17: single-cell sequencing (PMID 29925944)
- Arid5a: single-cell sequencing (PMID 29925944)
- Atf3: single-cell sequencing (PMID 29925944)
- Atp6v1b2: single-cell sequencing (PMID 29925944)
- Auts2: single-cell sequencing (PMID 29925944)
- Azin1: single-cell sequencing (PMID 29925944)
- B930095G15Rik: single-cell sequencing (PMID 29925944)
- Bmper: single-cell sequencing (PMID 29925944)
- Btg1: single-cell sequencing (PMID 29925944)
- Btg2: single-cell sequencing (PMID 29925944)
- C230071H17Rik: single-cell sequencing (PMID 29925944)
- Cacna2d1: single-cell sequencing (PMID 29925944)
- Cald1: single-cell sequencing (PMID 29925944)
- Calu: single-cell sequencing (PMID 29925944)
- Casp4 (caspase 4, apoptosis-related cysteine peptidase): single-cell sequencing (PMID 29925944)
- Ccl2: single-cell sequencing (PMID 29925944)
- Cd63: single-cell sequencing (PMID 29925944)
- Cdh11: single-cell sequencing (PMID 29925944)
- Cfap20: single-cell sequencing (PMID 29925944)
- Chd1: single-cell sequencing (PMID 29925944)
- Col15a1: single-cell sequencing (PMID 29925944)
- Col18a1 (collagen, type XVIII, alpha 1): single-cell sequencing (PMID 29925944)
- Col3a1: single-cell sequencing (PMID 29925944)
- Col4a1: single-cell sequencing (PMID 29925944)
- Col4a2: single-cell sequencing (PMID 29925944)
- Col5a2: single-cell sequencing (PMID 29925944)
- Col5a3: single-cell sequencing (PMID 29925944)
- Col6a1: single-cell sequencing (PMID 29925944)
- Col6a2: single-cell sequencing (PMID 29925944)
- Col6a3: single-cell sequencing (PMID 29925944)
- Cox16: single-cell sequencing (PMID 29925944)
- Csad: single-cell sequencing (PMID 29925944)
- Csnk1a1: single-cell sequencing (PMID 29925944)
- Cxcl1: single-cell sequencing (PMID 29925944)
- Cyp4b1: single-cell sequencing (PMID 29925944)
- Cyth3: single-cell sequencing (PMID 29925944)
- Dclk1: single-cell sequencing (PMID 29925944)
- Ddit3: single-cell sequencing (PMID 29925944)
- Ddx3x: single-cell sequencing (PMID 29925944)
- Dhx58os: single-cell sequencing (PMID 29925944)
- Dnajb4 (DnaJ heat shock protein family (Hsp40) member B4): single-cell sequencing (PMID 29925944)
- Dock1: single-cell sequencing (PMID 29925944)
- Dpysl3: single-cell sequencing (PMID 29925944)
- Egfr: single-cell sequencing (PMID 29925944)
- Egr1: single-cell sequencing (PMID 29925944)
- Egr2: single-cell sequencing (PMID 29925944)
- Eif1a: single-cell sequencing (PMID 29925944)
- Emb: single-cell sequencing (PMID 29925944)
- Enah: single-cell sequencing (PMID 29925944)
- Enpep: single-cell sequencing (PMID 29925944)
- Enpp2: single-cell sequencing (PMID 29925944)
- Epas1: single-cell sequencing (PMID 29925944)
- Eprs1: single-cell sequencing (PMID 29925944)
- Eri3: single-cell sequencing (PMID 29925944)
- Ermp1: single-cell sequencing (PMID 29925944)
- Extl3: single-cell sequencing (PMID 29925944)
- Fabp4: single-cell sequencing (PMID 29925944)
- Fbln7: single-cell sequencing (PMID 29925944)
- Fgf10: single-cell sequencing (PMID 29925944)
- Fnip1: single-cell sequencing (PMID 29925944)
- Fosb: single-cell sequencing (PMID 29925944)
- Frem1: single-cell sequencing (PMID 29925944)
- Frmd4b: single-cell sequencing (PMID 29925944)
- Fscn1: single-cell sequencing (PMID 29925944)
- Gadd45b: single-cell sequencing (PMID 29925944)
- Ggt5: single-cell sequencing (PMID 29925944)
- Gm15261: single-cell sequencing (PMID 29925944)
- Gm16263: single-cell sequencing (PMID 29925944)
- Gm17056: single-cell sequencing (PMID 29925944)
- Gm42439: single-cell sequencing (PMID 29925944)
- Gm42726: single-cell sequencing (PMID 29925944)
- Gm43188: single-cell sequencing (PMID 29925944)
- Gnl3: single-cell sequencing (PMID 29925944)
- Gpbp1: single-cell sequencing (PMID 29925944)
- Gpc1: single-cell sequencing (PMID 29925944)
- Gpm6b: single-cell sequencing (PMID 29925944)
- Gria3: single-cell sequencing (PMID 29925944)
- Gucy1a1: reported as Gucy1a3; single-cell sequencing (PMID 29925944)
- Gucy1b1: reported as Gucy1b3; single-cell sequencing (PMID 29925944)
- H2-D1: single-cell sequencing (PMID 29925944)
- H2-Q4: single-cell sequencing (PMID 29925944)
- H3f3b: single-cell sequencing (PMID 29925944)
- Hc: single-cell sequencing (PMID 29925944)
- Heph: single-cell sequencing (PMID 29925944)
- Hes1: single-cell sequencing (PMID 29925944)
- Hmcn1: single-cell sequencing (PMID 29925944)
- Hmgcr: single-cell sequencing (PMID 29925944)
- Homer1: single-cell sequencing (PMID 29925944)
- Hspg2: single-cell sequencing (PMID 29925944)
- Icam1: single-cell sequencing (PMID 29925944)
- Idh1: single-cell sequencing (PMID 29925944)
- Ier5 (immediate early response 5): single-cell sequencing (PMID 29925944)
- Ifrd1: single-cell sequencing (PMID 29925944)
- Igbp1: single-cell sequencing (PMID 29925944)
- Irf1: single-cell sequencing (PMID 29925944)
- Irs2: single-cell sequencing (PMID 29925944)
- Itih5: single-cell sequencing (PMID 29925944)
- Itm2a: single-cell sequencing (PMID 29925944)
- Ivns1abp: single-cell sequencing (PMID 29925944)
- Jazf1: single-cell sequencing (PMID 29925944)
- Klf6: single-cell sequencing (PMID 29925944)
- Lamb1: single-cell sequencing (PMID 29925944)
- Lamc3: single-cell sequencing (PMID 29925944)
- Ldha: single-cell sequencing (PMID 29925944)
- Lpin1: single-cell sequencing (PMID 29925944)
- Lpl: single-cell sequencing (PMID 29925944)
- Lysmd2 (LysM, putative peptidoglycan-binding, domain containing 2): single-cell sequencing (PMID 29925944)
- Mafb: single-cell sequencing (PMID 29925944)
- Map4k4: single-cell sequencing (PMID 29925944)
- Mdk: single-cell sequencing (PMID 29925944)
- Med13: single-cell sequencing (PMID 29925944)
- Mgst1 (microsomal glutathione S-transferase 1): single-cell sequencing (PMID 29925944)
- Mir22hg: single-cell sequencing (PMID 29925944)
- Mme: single-cell sequencing (PMID 29925944)
- Mndal: single-cell sequencing (PMID 29925944)
- Myo1b: single-cell sequencing (PMID 29925944)
- Neat1: single-cell sequencing (PMID 29925944)
- Nfat5: single-cell sequencing (PMID 29925944)
- Nfkbia: single-cell sequencing (PMID 29925944)
- Nherf2: single-cell sequencing (PMID 29925944)
- Noct: single-cell sequencing (PMID 29925944)
- Nop58: single-cell sequencing (PMID 29925944)
- Nrep: single-cell sequencing (PMID 29925944)
- Nup98: single-cell sequencing (PMID 29925944)
- Palld: single-cell sequencing (PMID 29925944)
- Pcsk5: single-cell sequencing (PMID 29925944)
- Pde3a: single-cell sequencing (PMID 29925944)
- Pear1 (platelet endothelial aggregation receptor 1): single-cell sequencing (PMID 29925944)
- Peg3: single-cell sequencing (PMID 29925944)
- Phykpl: single-cell sequencing (PMID 29925944)
- Pi4k2a: single-cell sequencing (PMID 29925944)
- Plekha6: single-cell sequencing (PMID 29925944)
- Plin2: single-cell sequencing (PMID 29925944)
- Postn: single-cell sequencing (PMID 29925944)
- Pparg: single-cell sequencing (PMID 29925944)
- Ppp3ca: single-cell sequencing (PMID 29925944)
- Prkcb: single-cell sequencing (PMID 29925944)
- Pros1: single-cell sequencing (PMID 29925944)
- Ptbp2: single-cell sequencing (PMID 29925944)
- Ptpn12: single-cell sequencing (PMID 29925944)
- Ptprs: single-cell sequencing (PMID 29925944)
- Rapgef6: single-cell sequencing (PMID 29925944)
- Rnf144a: single-cell sequencing (PMID 29925944)
- Rny3: single-cell sequencing (PMID 29925944)
- Ror1: single-cell sequencing (PMID 29925944)
- Ror2 (receptor tyrosine kinase-like orphan receptor 2): single-cell sequencing (PMID 29925944)
- RP23-52F4.1: single-cell sequencing (PMID 29925944)
- RP24-144C5.1: single-cell sequencing (PMID 29925944)
- Sat1: single-cell sequencing (PMID 29925944)
- Scg3: single-cell sequencing (PMID 29925944)
- Sdc1: single-cell sequencing (PMID 29925944)
- Sde2: single-cell sequencing (PMID 29925944)
- Sec24a: single-cell sequencing (PMID 29925944)
- Sema5a: single-cell sequencing (PMID 29925944)
- Sep11: single-cell sequencing (PMID 29925944)
- Sertad1: single-cell sequencing (PMID 29925944)
- Sfpq: reported as Gm12940; single-cell sequencing (PMID 29925944)
- Sgk1: single-cell sequencing (PMID 29925944)
- Sgpl1: single-cell sequencing (PMID 29925944)
- Sh3pxd2a: single-cell sequencing (PMID 29925944)
- Slc31a1: single-cell sequencing (PMID 29925944)
- Slc35a3: single-cell sequencing (PMID 29925944)
- Slc38a2: single-cell sequencing (PMID 29925944)
- Slc5a3: single-cell sequencing (PMID 29925944)
- Slit2: single-cell sequencing (PMID 29925944)
- Smc4: single-cell sequencing (PMID 29925944)
- Sparcl1: single-cell sequencing (PMID 29925944)
- Spry4: single-cell sequencing (PMID 29925944)
- Srgap3: single-cell sequencing (PMID 29925944)
- Srsf3: single-cell sequencing (PMID 29925944)
- Stx3: single-cell sequencing (PMID 29925944)
- Tanc1: single-cell sequencing (PMID 29925944)
- Tbc1d15: single-cell sequencing (PMID 29925944)
- Tbx3: single-cell sequencing (PMID 29925944)
- Tcf7l2: single-cell sequencing (PMID 29925944)
- Thbs1: single-cell sequencing (PMID 29925944)
- Thsd1: single-cell sequencing (PMID 29925944)
- Tmem47: single-cell sequencing (PMID 29925944)
- Tnfaip3: single-cell sequencing (PMID 29925944)
- Tnfaip6: single-cell sequencing (PMID 29925944)
- Tob2: single-cell sequencing (PMID 29925944)
- Top1: single-cell sequencing (PMID 29925944)
- Tpm3: single-cell sequencing (PMID 29925944)
- Trabd2b: single-cell sequencing (PMID 29925944)
- Trib1: single-cell sequencing (PMID 29925944)
- Ubb (ubiquitin B): single-cell sequencing (PMID 29925944)
- Ubc: single-cell sequencing (PMID 29925944)
- Usp3: single-cell sequencing (PMID 29925944)
- Usp9x: single-cell sequencing (PMID 29925944)
- Xist: single-cell sequencing (PMID 29925944)
- Zfand5 (zinc finger, AN1-type domain 5): single-cell sequencing (PMID 29925944)
- Zfp36: single-cell sequencing (PMID 29925944)
- Zfp655 (zinc finger protein 655): single-cell sequencing (PMID 29925944)
